Disease: autosomal recessive intellectual developmental disorder
Species: Caenorhabditis elegans
Database: Alliance of Genome Resources disease annotations
Description: A intellectual disability characterized by an autosomal recessive inheritance pattern.
Identifier: DOID:0060308
Synonyms: autosomal recessive mental retardation; autosomal recessive non-syndromic intellectual disability; autosomal recessive non-syndromic mental retardation
Parent terms: is a autosomal recessive disease; is a intellectual disability
Child terms with annotated genes: neurodevelopmental disorder with microcephaly, absent speech, and hypotonia (1); neurodevelopmental disorder with seizures and impaired intellectual and language development (1); neurodevelopmental disorder with parkinsonism or other movement abnormalities (1); Damseh-Danson neurodevelopmental disorder (1); neurodevelopmental disorder with microcephaly, epilepsy, and brain atrophy (1); infantile hypotonia with psychomotor retardation and characteristic facies-3 (1); Brunet-Wagner neurodevelopmental syndrome (1); Kariminejad neurodevelopmental syndrome (1); neurodevelopmental disorder with hypotonia, epilepsy, and absent speech (1); neurodevelopmental disorder with spasticity and poor growth (1); early onset progressive encephalopathy with brain atrophy and thin corpus callosum (1); hyperphosphatasia with impaired intellectual development syndrome (8); neurodevelopmental disorder with language delay and seizures (1); spastic tetraplegia, thin corpus callosum, and progressive microcephaly (1); neurodevelopmental disorder with spastic paraplegia and microcephaly (1); neurodevelopmental disorder with spasticity, thin corpus callosum, and decreased brain white matter (1); developmental delay with variable cardiac and renal congenital anomalies and dysmorphic facies (1); autosomal recessive neurodevelopmental disorder with or without hyperkinetic movements and seizures (1); cerebellar atrophy, developmental delay, and seizures (1); cerebellar atrophy with seizures and variable developmental delay (1); early-onset progressive encephalopathy with brain atrophy and spasticity (1); mitochondrial neurodevelopmental disorder with abnormal movements and lactic acidosis, with or without seizures (1); neurodevelopmental disorder with microcephaly, ataxia, and seizures (1); neurodevelopmental disorder with microcephaly, seizures, and cortical atrophy (1); FICUS syndrome (1); Li-Takada-Miyake syndrome (1); neurodevelopmental disorder with dysmorphic facies, brain anomalies, and seizures (1); neurodevelopmental disorder with growth impairment, quadriparesis, and poor or absent speech (1); neurodevelopmental disorder with poor growth, seizures, and brain abnormalities (1); neurodevelopmental disorder with poor or absent speech, dysmorphic facies, and behavioral abnormalities (1); neurodevelopmental disorder with progressive spasticity and brain abnormalities (1); neurodevelopmental disorder with thin corpus callosum, hypotonia, and absent language (1); neurodevelopmental disorder with microcephaly, cortical malformations, and spasticity (1); autosomal recessive intellectual developmental disorder 61 (1); autosomal recessive intellectual developmental disorder 72 (1); Rafiq syndrome (2); autosomal recessive intellectual developmental disorder 13 (1); neurodevelopmental disorder with brain abnormalities, poor growth, and dysmorphic facies (1); autosomal recessive intellectual developmental disorder 1 (1); autosomal recessive intellectual developmental disorder 2 (1); autosomal recessive intellectual developmental disorder 3 (1); autosomal recessive intellectual developmental disorder 5 (1); autosomal recessive intellectual developmental disorder 6 (1); autosomal recessive intellectual developmental disorder 7 (1); autosomal recessive intellectual developmental disorder 14 (1); autosomal recessive intellectual developmental disorder 18 (1); autosomal recessive intellectual developmental disorder 37 (1); autosomal recessive intellectual developmental disorder 40 (1); autosomal recessive intellectual developmental disorder 43 (1); autosomal recessive intellectual developmental disorder 46 (1); autosomal recessive intellectual developmental disorder 48 (2); autosomal recessive intellectual developmental disorder 50 (1); autosomal recessive intellectual developmental disorder 52 (1); autosomal recessive intellectual developmental disorder 54 (1); autosomal recessive intellectual developmental disorder 56 (1); autosomal recessive intellectual developmental disorder 74 (1); autosomal recessive intellectual developmental disorder 57 (1); autosomal recessive intellectual developmental disorder 58 (1); autosomal recessive intellectual developmental disorder 59 (1); autosomal recessive intellectual developmental disorder 60 (1)
Evidence codes: IEA electronic annotation

Associated genes (12):
- tbc-18 (RUN and TBC1 domain-containing protein 3): implicated via orthology, IEA based on SGSM3 (Hsa)
- nlr-1 (Neurexin like receptor 1): implicated via orthology, IEA based on Nrx-IV (Dme)
- pgap-1 (GPI inositol-deacylase): implicated via orthology, IEA based on PGAP1 (Hsa)
- npp-21 (TPR_MLP1_2 domain-containing protein): implicated via orthology, IEA based on TPR (Hsa)
- pigg-1 (GPI ethanolamine phosphate transferase 2;GPI ethanolamine phosphate transferase 2 C-terminal domain-containing protein): implicated via orthology, IEA based on PIGG (Hsa)
- M18.6 (CULT domain-containing protein): implicated via orthology, IEA based on Crbn (Mmu), ohgt (Dme)
- tag-124 (putative tRNA pseudouridine synthase tag-124): implicated via orthology, IEA based on PUS3 (Hsa)
- Y54E2A.4 (Activating signal cointegrator 1 complex subunit 3;SEC63 domain-containing protein): implicated via orthology, IEA based on ASCC3 (Hsa)
- ced-3 (Cell death protein 3 subunit p17): implicated via orthology, IEA based on CASP2 (Hsa)
- Y110A7A.9 (WD repeat-containing protein 11;WD_REPEATS_REGION domain-containing protein): implicated via orthology, IEA based on WDR11 (Hsa)
- rha-1 (ATP-dependent RNA helicase A;RNA helicase): implicated via orthology, IEA based on DHX9 (Hsa)
- sut-2 (Zinc finger CCCH domain-containing protein 14): implicated via orthology, IEA based on Nab2 (Dme)

Further genes annotated to more specific terms (84):
alkb-8, apr-1, art-1, B0024.11, C09D4.1, C32F10.8, C35D10.10, C55A6.10, ccct-1, edc-3, eef-1B.2, efsc-1, eif-3.F, eipr-1, elpc-2, epg-5, glp-4, glr-1, glr-2, glr-3, glt-4, gon-4, hst-1, ile-2, inpp-4B,
ints-11, jamp-1, lin-35, lsm-1, mans-3, mans-4, mboa-7, metl-5, mig-15, natb-1, nmr-1, nsun-2, panl-2, pgap-2, pgap-3, pigc-1, pigo-1, pigv-1, pigw-1, prx-10, rabs-5, rbr-2, rpt-2, rskd-1, sars-1,
slo-1, snf-10, snf-9, snx-27, spot-1, sur-2, svh-1, T06D8.2, T23B12.5, taf-13, taf-2, tat-5, tat-6, tbcd-1, tbck-1, tftc-3, tiam-1, trm-1, trpp-12, trpp-6, trpp-9, ttx-7, ufc-1, unc-13, unc-14,
unc-36, unc-43, unc-44, unc-53, wshc-4, Y38F1A.8, Y47D3A.14, ZK185.4, ZK686.3
